ZNF519 human tf ARCHS4 coexpression
Homo sapiens, Enrichr library ARCHS4 TFs Coexp

Set type: genes whose expression correlates most with the named gene across public RNA-seq samples
Resource: http://amp.pharm.mssm.edu/archs4

Genes (299):
ABCA9, AC008072.1, AC024560.3, AC083899.3, ACOT11, ACSF3, ACSM6, ADAM32, ADAMTSL3, AGO3, AKR1B15, AL023806.1, AL138479.3, ALG11, ALPK1, ANKLE1, ANKRD20A19P, ANKRD20A5P, ANKRD36BP2, AP002962.1, AP4S1, APOL4, ARHGAP28, ARL10, ARL17A,
ARPP21, ASB3, ASB4, ASPA, ASTN2, ATCAY, ATP10B, ATP9B, ATXN3, ATXN7L1, B4GALNT2, BLOC1S6, BNIP3P13, BNIP3P18, C12orf60, C12orf76, C2CD5, C2orf81, C2orf92, C4BPB, C4orf36, CA5A, CACNB4, CAPS2, CCDC122,
CCDC125, CCDC144A, CCDC144NL, CCDC148, CCDC169, CCDC30, CDKL5, CECR7, CEP43, CFAP69, CFAP92, CHST12, CLN5, CMSS1, CNKSR3, CNTNAP3, CNTNAP3B, CPLANE1, CRYBB2P1, CSTPP1, CTC-281F24.3, CTD-2311M21.2, CTD-2554C21.2, CYB5R4, CYB5R5,
CYP46A1, CYSLTR1, DDHD1, DELEC1, DIS3L2, DMAC2L, DNAJC10, DNM1P51, DPY19L2P2, DRC8, DYNAP, EFCAB12, EFCAB3, EFCAB6, EFHC1, EPB41L4A, EPPIN, ERVW-1, FAM111B, FAM221A, FAM228B, FAM241A, FAM47E, FBXL2, FBXO15,
FBXO24, FCRL5, FGF13, FLRT3, FOXD4L5, FOXL2NB, FRK, FSIP2, FTO, GADL1, GALR1, GLB1L3, GLIPR1L2, GNRHR2, GOLGA2P5, GPR137C, GPR155, GSTO2, GYG2P1, HCAR1, HDAC1P2, HELB, HINFP, HLA-DQA1, HLA-L,
HNRNPA1P54, HTN1, HTN3, HTRA4, IBA57, IGFL4, INO80C, INTU, KATNAL2, KCNB1, KCNE4, KCNJ5, KCNV1, KIAA1328, KIAA2012, KIF6, KIR3DX1, KLF8, KLRD1, KRT17P5, KRT17P7, KYNU, LCLAT1, LDHAL6CP, LHFPL5,
LINC00680, LINC02898, LRRC74B, MAB21L3, MBD5, MCF2L2, METTL25, MGAT4C, MIPOL1, MMS22L, MORC4, MRPL37P1, MTRFR, MYLK3, MYORG, NEDD4, NEGR1, NOPCHAP1, NPAP1, NPFFR1, NXNL2, ODF2L, OLA1P3, OPHN1, OPRM1,
OR11A1, ORC4, PAK3, PARP15, PATE4, PCDHA4, PCSK5, PEAK1, PGBD4, PIK3C3, PKD1L2, POLR2J3, POTEC, POU5F2, PPIAL4G, PRDM5, PRDM7, PRR3, PUS7L, RAD51D, RASEF, RBM17P3, RDH16, REDIC1, REXO1L1P,
RNFT2, ROCK1P1, RP1-7G5.5, RP11-10O17.1, RP11-124L9.2, RP11-138C24.2, RP11-153M7.3, RP11-280O24.3, RP11-307A17.2, RP11-308D16.2, RP11-43D4.2, RP11-453N18.1, RP11-455G16.1, RP11-456J20.1, RP11-467J12.2, RP11-47I22.4, RP11-484L7.2, RP11-526A4.1, RP11-536C10.3, RP11-574M7.1, RP11-646I6.3, RP11-749H20.3, RP11-74M13.4, RP11-798G7.4, RP11-995C19.2,
RP5-1000K24.2, RP5-1063M23.3, RPAP2, RPL12P24, RPS4XP5, RPS6KA5, RSKR, SFT2D2, SFXN2, SHC4, SHISA9, SHPRH, SLC14A2, SLC22A25, SLC27A5, SLC35E3, SLC37A3, SLCO3A1, SLFN12L, SPAG9, SPATA6L, SPTLC3, SRD5A1, STARD9, STK33,
SUGT1, SULT1B1, SZT2, TBC1D31, TCAF2, TCTN1, TEX35, TEX9, THSD7A, TIGD1, TMC2, TMEM182, TMEM192, TMEM212, TOGARAM2, TPH2, TRAPPC3L, TTC34, TTC7B, UNC79, UNC80, UTS2B, WDPCP, WFDC1, WHAMMP3,
WTIP, XKR4, XKR9, XRCC2, ZBTB8B, ZC3H11D, ZDHHC15, ZNF26, ZNF333, ZNF37A, ZNF37BP, ZNF382, ZNF445, ZNF470, ZNF471, ZNF484, ZNF506, ZNF548, ZNF562, ZNF670-ZNF695, ZNF793, ZNF814, ZNF891, ZSCAN30
